Gene list: ATPase activity (GO:0016887)
Species: Caenorhabditis elegans
Database: WormEnrichr library Coexpression Predicted GO Molecular Function 2018
Set type: genes predicted for the term from their co-expression with genes already linked to it

Genes (200):
aars-1, aars-2, alkb-8, ama-1, ani-2, apc-1, apc-17, arid-1, atl-1, atm-1, cars-1, ced-7, cept-2, chs-1, clh-5, clh-6, clk-2, cls-2, cmtr-1, cogc-3, cpsf-1, csr-1, cua-1, cul-3, cyk-3,
cyld-1, daf-2, ddb-1, depd-5, dhc-1, dhhc-8, dis-3, dna-2, dog-1, drp-1, ears-1, eel-1, egl-45, ego-1, elpc-1, emb-4, F23H11.2, F30F8.10, F46F11.1, F52C6.3, fbf-2, fbxl-3, fkb-6, gcn-2, gei-17,
gld-4, glh-2, glo-2, glp-1, gmps-1, gop-1, hgap-2, him-1, him-6, hipr-1, hira-1, hpo-11, hsp-1, hsp-90, iars-1, iars-2, imb-3, K02F3.12, K04C2.2, K12D12.5, kdin-1, klp-18, klp-19, larp-1, lars-1,
lat-1, let-363, let-716, lin-41, luc-7L3, marc-6, mdt-17, met-2, mre-11, mrp-4, mrp-7, msh-5, msh-6, mtm-1, mtm-6, mut-7, natc-1, nhl-2, nkcc-1, nmy-2, npp-10, npp-14, npp-9, nprt-1, nsun-2,
nte-1, obr-4, ocrl-1, par-3, par-4, parg-1, parp-1, pezo-1, phka-1, phkb-1, phkg-1, pifk-1A, pik-1, plx-1, pmr-1, pod-1, pold-1, pole-1, polq-1, ppfr-4, ppw-1, prde-1, prg-1, prp-8, psme-4,
ptc-1, puf-8, qns-1, R06F6.8, rde-1, rga-3, rga-4, rin-1, rme-2, rpc-1, rpn-1, rpn-2, rpoa-1, rrf-3, rskn-1, rtel-1, sart-3, scc-3, sdha-2, sep-1, sin-3, sinh-1, skih-2, smg-1, smgl-2,
snrp-200, srgp-1, ssl-1, T05H10.1, T16G12.6, taf-6.2, tag-77, tars-1, tat-3, tat-5, tbc-9, tbcd-1, tbck-1, tcer-1, thum-1, tim-1, toe-1, trr-1, uba-1, uba-2, ubr-1, ubr-4, unc-71, uso-1, vab-1,
vars-1, vbh-1, vha-7, vps-15, vps-16, vps-35, vps-51, vps-54, W06E11.1, wago-1, wrn-1, xpd-1, xpf-1, xpo-3, Y48C3A.20, Y53C12B.1, Y54E10A.11, Y54E2A.4, Y57A10A.31, Y92H12BM.1, ythc-2, zfr-1, znfx-1, zyg-8, zyg-9
